Organism: Rattus norvegicus
Source: miEAA, GO Annotations indirect mature

microRNAs (1):
- rno-miR-34a-5p

microRNA set: negative regulation of stress fiber assembly (GO:0051497)
